# SC-81983 (PROX1)

Organism: Homo sapiens
Source: Harmonizome dataset NURSA Protein Complexes
Set type: protein complex
Association: protein-protein complex associations by identification of protein in complex recovered using IP-MS
Measurement: protein complex by immuno-precipitation followed by mass spectrometry

Genes (27):
- HSPA1B (heat shock protein family A (Hsp70) member 1B)
- VASN (vasorin)
- PDCD6 (programmed cell death 6)
- TUBA3E (tubulin alpha 3e)
- TCEA1 (transcription elongation factor A1)
- TUBB2A (tubulin beta 2A class IIa)
- PRRC2A (proline rich coiled-coil 2A)
- TUBB (tubulin beta class I)
- LMNA (lamin A/C)
- DDI2 (DDI proteasomal shuttling factor 2)
- ISCA1P1 (iron-sulfur cluster assembly 1 pseudogene 1)
- NUP153 (nucleoporin 153)
- DCD (dermcidin)
- TUBB4B (tubulin beta 4B class IVb)
- PEX2 (peroxisomal biogenesis factor 2)
- NRIP1 (nuclear receptor interacting protein 1)
- HSPA5 (heat shock protein family A (Hsp70) member 5)
- ACTG1 (actin gamma 1)
- MROH7 (maestro heat like repeat family member 7)
- RPS6KC1 (ribosomal protein S6 kinase C1)
- TUBB6 (tubulin beta 6 class V)
- HSPA8 (heat shock protein family A (Hsp70) member 8)
- HSPA6 (heat shock protein family A (Hsp70) member 6)
- KPNB1 (karyopherin subunit beta 1)
- NUP50 (nucleoporin 50)
- TUBA1C (tubulin alpha 1c)
- CHST14 (carbohydrate sulfotransferase 14)
